MP_INCREASED_VARIABILITY_OF_SKELETAL_MUSCLE_FIBER_SIZE
Mus musculus, MSigDB 2026.2.Mm, Mammalian Phenotype Ontology

greater range or dispersion within a distribution of skeletal muscle fiber size within a muscle compared to controls

Exact source: MP:0009403

Members (44):
- Adck2 (aarF domain containing kinase 2)
- Apobec2 (apolipoprotein B mRNA editing enzyme, catalytic polypeptide 2)
- App (amyloid beta precursor protein)
- Ar (androgen receptor)
- Barx2 (BarH-like homeobox 2)
- Camkmt (calmodulin-lysine N-methyltransferase)
- Cav3 (caveolin 3)
- Chrng (cholinergic receptor, nicotinic, gamma polypeptide)
- Col6a1 (collagen, type VI, alpha 1)
- Col6a3 (collagen, type VI, alpha 3)
- Csrp3 (cysteine and glycine-rich protein 3)
- Des (desmin)
- Dmd (dystrophin, muscular dystrophy)
- Dmpk (dystrophia myotonica-protein kinase)
- Dnajb4 (DnaJ heat shock protein family (Hsp40) member B4)
- Dysf (dysferlin)
- Fkrp (fukutin related protein)
- Flnc (filamin C, gamma)
- Hspg2 (perlecan (heparan sulfate proteoglycan 2))
- Ighmbp2 (immunoglobulin mu DNA binding protein 2)
- Itga7 (integrin alpha 7)
- Lama2 (laminin, alpha 2)
- Large1 (LARGE xylosyl- and glucuronyltransferase 1)
- Ldb3 (LIM domain binding 3)
- Maml1 (mastermind like transcriptional coactivator 1)
- Meox2 (mesenchyme homeobox 2)
- Mtm1 (X-linked myotubular myopathy gene 1)
- Myf5 (myogenic factor 5)
- Myh4 (myosin, heavy polypeptide 4, skeletal muscle)
- Neb (nebulin)
- Nedd4 (neural precursor cell expressed, developmentally down-regulated 4)
- Pomgnt1 (protein O-linked mannose beta 1,2-N-acetylglucosaminyltransferase)
- Pygm (muscle glycogen phosphorylase)
- Ryr1 (ryanodine receptor 1, skeletal muscle)
- Scn4a (sodium channel, voltage-gated, type IV, alpha)
- Scyl1 (SCY1-like 1 (S. cerevisiae))
- Sgcg (sarcoglycan, gamma (dystrophin-associated glycoprotein))
- Stim1 (stromal interaction molecule 1)
- Trim32 (tripartite motif-containing 32)
- Ttn (titin)
- Ttpa (tocopherol (alpha) transfer protein)
- Vcp (valosin containing protein)
- Xk (X-linked Kx blood group antigen, Kell and VPS13A binding protein)
- Zfp106 (zinc finger protein 106)
